GO term: nucleotide-excision repair
Species: Xenopus laevis
Database: Gene Ontology annotations
Description: A DNA repair process in which a small region of the strand surrounding the damage is removed from the DNA helix as an oligonucleotide. The small gap left in the DNA helix is filled in by the sequential action of DNA polymerase and DNA ligase. Nucleotide excision repair recognizes a wide range of substrates, including damage caused by UV irradiation (pyrimidine dimers and 6-4 photoproducts) and chemicals (intrastrand cross-links and bulky adducts).
Identifier: GO:0006289
Synonyms: NER; pyrimidine-dimer repair, DNA damage excision
Parent terms: is a DNA repair
Child terms with annotated genes: transcription-coupled nucleotide-excision repair (1)
Aspect: biological process
Evidence codes: IDA direct assay; IEA electronic annotation; ISS sequence or structural similarity

Genes annotated directly (4):
- ercc4.L (excision repair cross-complementation group 4 L homeolog): acts upstream of or within, ISS
- rpa2.L (replication protein A2 L homeolog): acts upstream of or within, ISS
- rpa2.S (replication protein A2 S homeolog): acts upstream of or within, ISS
- xpa.L (xeroderma pigmentosum, complementation group A L homeolog): acts upstream of or within, IDA PMID:11772010; IEA

Genes annotated directly: acts upstream of or within, IEA (15):
gtf2h1.L, ercc3.L, xpc.L, gtf2h4.S, gtf2h1.S, rad23b.S, rad23b.L, mnat1.L, gtf2h3.L, gtf2h2.S, ercc5.L, ogg1.L, gtf2h5.L, ercc2.L, ercc1.L

Shown not to apply (1):
- pola1.S (polymerase (DNA directed), alpha 1, catalytic subunit S homeolog): acts upstream of or within, ISS

Further genes annotated to more specific terms (1):
ercc8.S
